Gene set: cytochalasin
Species: Homo sapiens
Database: Harmonizome dataset GeneRIF Biological Term Annotations
Set type: biological term
Association: gene-biological term associations from literature-supported statements describing functions of genes
Measurement: association by literature curation

Genes (8):
ORAI1, PLA2G1B, FAS, CNN1, STIM1, ICAM1, IL18, TRPC1
